RP3-327A19.5
Homo sapiens, miEAA, NPInter mature

microRNAs (6):
hsa-miR-339-5p, hsa-miR-10a-3p, hsa-miR-371a-3p, hsa-miR-542-3p, hsa-miR-10b-3p, hsa-miR-1251-5p
